Organism: Schizosaccharomyces pombe
Source: PomBase single-locus phenotype annotations (part 5 of 7)

Genes whose perturbation gives this phenotype, continued:
- thf1: thf1delta (deletion, microscopy) PMID:23697806
- mde3: mde3delta (deletion, microscopy) PMID:23697806
- rpn1302: rpn1302delta (deletion, microscopy) PMID:23697806
- rav1: rav1delta (deletion, microscopy) PMID:23697806
- ppk15: ppk15delta (deletion, microscopy) PMID:23697806
- tts1: tts1delta (deletion, microscopy) PMID:23697806
- set10 (ribosomal lysine methyltransferase Set10): set10delta (deletion, microscopy) PMID:23697806
- rpl1101: rpl1101delta (deletion, microscopy) PMID:23697806
- nup155: nup155delta (deletion, microscopy) PMID:23697806
- SPOM_SPBC1271.08C: SPBC1271.08cdelta (deletion, microscopy) PMID:23697806
- SPOM_SPBC1604.12: SPBC1604.12delta (deletion, microscopy) PMID:23697806
- pet2: pet2delta (deletion, microscopy) PMID:23697806
- aps1: aps1delta (deletion, microscopy) PMID:23697806; aps1delta (deletion, microscopy) PMID:12387729; aps1-E93Q (amino_acid_mutation, Overexpression, microscopy) PMID:12387729
- SPOM_SPAC26F1.07: SPAC26F1.07delta (deletion, microscopy) PMID:23697806
- SPOM_SPCC1442.11C: SPCC1442.11cdelta (deletion, microscopy) PMID:23697806
- pnu1: pnu1delta (deletion, microscopy) PMID:23697806
- SPOM_SPBC1773.16C: SPBC1773.16cdelta (deletion, microscopy) PMID:23697806
- met10: met10delta (deletion, microscopy) PMID:23697806
- hsp20: hsp20delta (deletion, microscopy) PMID:23697806
- msc1: msc1delta (deletion, microscopy) PMID:23697806
- mcp7: mcp7delta (deletion, microscopy) PMID:23697806
- SPOM_SPAC27F1.10: SPAC27F1.10delta (deletion, microscopy) PMID:23697806
- elc1: elc1delta (deletion, microscopy) PMID:23697806
- SPOM_SPAC1B3.08: SPAC1B3.08delta (deletion, microscopy) PMID:23697806
- SPOM_SPBC887.02: SPBC887.02delta (deletion, microscopy) PMID:23697806
- cyp8: cyp8delta (deletion, microscopy) PMID:23697806
- mix17: mix17delta (deletion, microscopy) PMID:23697806
- SPOM_SPBC1773.03C (aminotransferase): SPBC1773.03cdelta (deletion, microscopy) PMID:23697806
- thc1: thc1delta (deletion, microscopy) PMID:23697806
- SPOM_SPCC569.02C: SPCC569.02cdelta (deletion, microscopy) PMID:23697806
- hop1: hop1delta (deletion, microscopy) PMID:23697806
- cch1: cch1delta (deletion, microscopy) PMID:23697806
- SPOM_SPAC16E8.18: SPAC16E8.18delta (deletion, microscopy) PMID:23697806
- clu1: clu1delta (deletion, microscopy) PMID:23697806
- swc5: swc5delta (deletion, microscopy) PMID:23697806
- pet801: pet801delta (deletion, microscopy) PMID:23697806
- cyp4: cyp4delta (deletion, microscopy) PMID:23697806
- dnm1: dnm1delta (deletion, microscopy) PMID:23697806
- rpl2802: rpl2802delta (deletion, microscopy) PMID:23697806
- SPOM_SPBC1683.04: ghf3delta (deletion, microscopy) PMID:23697806
- SPOM_SPBC1105.13C: SPBC1105.13cdelta (deletion, microscopy) PMID:23697806
- SPOM_SPCC24B10.18: SPCC24B10.18delta (deletion, microscopy) PMID:23697806
- meu15: meu15delta (deletion, microscopy) PMID:23697806
- ppr6: ppr6delta (deletion, microscopy) PMID:23697806
- SPOM_SPBC16G5.17: SPBC16G5.17delta (deletion, microscopy) PMID:23697806
- SPOM_SPCC569.01C: SPCC569.01cdelta (deletion, microscopy) PMID:23697806
- trm5 (tRNA (guanine) methyltransferase Trm5): trm5delta (deletion, microscopy) PMID:23697806
- SPOM_SPBC1604.04: SPBC1604.04delta (deletion, microscopy) PMID:23697806
- tsr402: tsr402delta (deletion, microscopy) PMID:23697806
- SPOM_SPAC8C9.04: SPAC8C9.04delta (deletion, microscopy) PMID:23697806
- srb10: srb10delta (deletion, microscopy) PMID:23697806
- ptf2 (protein ptf2): ptf2delta (deletion, microscopy) PMID:23697806
- SPOM_SPBC16A3.12C: SPBC16A3.12cdelta (deletion, microscopy) PMID:23697806
- tel1: tel1delta (deletion, microscopy) PMID:23697806
- hom6: hom6delta (deletion, microscopy) PMID:23697806
- yam8: yam8delta (deletion, microscopy) PMID:23697806
- hal4: hal4delta (deletion, microscopy) PMID:23697806
- app1: app1delta (deletion, microscopy) PMID:23697806
- SPOM_SPAC17A2.07C: SPAC17A2.07cdelta (deletion, microscopy) PMID:23697806
- SPOM_SPAC6G9.01C: SPAC6G9.01cdelta (deletion, microscopy) PMID:23697806
- SPOM_SPBC16G5.06: SPBC16G5.06delta (deletion, microscopy) PMID:23697806
- SPOM_SPCC1672.09: SPCC1672.09delta (deletion, microscopy) PMID:23697806
- SPOM_SPCC1739.01: SPCC1739.01delta (deletion, microscopy) PMID:23697806
- SPOM_SPCC417.12: SPCC417.12delta (deletion, microscopy) PMID:23697806
- pet3: pet3delta (deletion, microscopy) PMID:23697806
- SPOM_SPAC869.04 (formamidase-like protein): SPAC869.04delta (deletion, microscopy) PMID:23697806
- SPOM_SPAC29E6.09: SPAC29E6.09delta (deletion, microscopy) PMID:23697806
- SPOM_SPAC17H9.06C: SPAC17H9.06cdelta (deletion, microscopy) PMID:23697806
- mae1: mae1delta (deletion, microscopy) PMID:23697806
- dhd1: dhd1delta (deletion, microscopy) PMID:23697806
- ugo1: ugo1delta (deletion, microscopy) PMID:23697806
- hem14: hem14delta (deletion, microscopy) PMID:23697806
- ers1: ers1delta (deletion, microscopy) PMID:23697806
- nup132: nup132delta (deletion, microscopy) PMID:23697806
- min8: min8delta (deletion, microscopy) PMID:23697806
- cmp7: cmp7delta (deletion, microscopy) PMID:23697806
- SPOM_SPAC9E9.15: SPAC9E9.15delta (deletion, microscopy) PMID:23697806
- mde5: mde5delta (deletion, microscopy) PMID:23697806
- hnt1: hnt1delta (deletion, microscopy) PMID:23697806
- SPOM_SPAC5H10.10: SPAC5H10.10delta (deletion, microscopy) PMID:23697806
- ppk11: ppk11delta (deletion, microscopy) PMID:23697806
- wtf11: wtf11delta (deletion, microscopy) PMID:23697806
- SPOM_SPCC320.06 (uncharacterized protein): SPCC320.06delta (deletion, microscopy) PMID:23697806
- ctf18: ctf18delta (deletion, microscopy) PMID:23697806
- swi3: swi3delta (deletion, microscopy) PMID:23697806
- mug57 (protein mug57): mug57delta (deletion, microscopy) PMID:23697806
- ppk32: ppk32delta (deletion, microscopy) PMID:23697806
- map2: map2delta (deletion, microscopy) PMID:23697806
- SPOM_SPCC569.03: SPCC569.03delta (deletion, microscopy) PMID:23697806
- snd1: snd1delta (deletion, microscopy) PMID:23697806
- dma1 (mitotic spindle checkpoint ubiquitin ligase Dma1): dma1delta (deletion, microscopy) PMID:23697806
- sif3: sif3delta (deletion, microscopy) PMID:23697806
- nus1 (ditrans,polycis-decaprenylcistransferase): nus1delta (deletion, microscopy) PMID:23697806
- pxp2: pxp2delta (deletion, microscopy) PMID:23697806
- rpl401: rpl401delta (deletion, microscopy) PMID:23697806
- mss51: mss51delta (deletion, microscopy) PMID:23697806
- sds21: sds21delta (deletion, microscopy) PMID:23697806
- oca8 (cytochrome b5): oca8delta (deletion, microscopy) PMID:23697806
- klf1: klf1delta (deletion, microscopy) PMID:23697806; klf1delta (deletion, microscopy) PMID:24167631
- nup37 (nucleoporin): nup37delta (deletion, microscopy) PMID:23697806
- glo2: glo2delta (deletion, microscopy) PMID:23697806
- trm82: trm82delta (deletion, microscopy) PMID:23697806
- poz1 (protein Poz1): poz1delta (deletion, microscopy) PMID:23697806
- cbp7: cbp7delta (deletion, microscopy) PMID:23697806
- SPOM_SPBC409.08: SPBC409.08delta (deletion, microscopy) PMID:23697806
- pof7: pof7delta (deletion, microscopy) PMID:23697806
- SPOM_SPAPB24D3.07C: SPAPB24D3.07cdelta (deletion, microscopy) PMID:23697806
- SPOM_SPAC30D11.02C: SPAC30D11.02cdelta (deletion, microscopy) PMID:23697806
- scs2: scs2delta (deletion, microscopy) PMID:23697806
- cis4: cis4delta (deletion, microscopy) PMID:23697806
- hsp3102: hsp3102delta (deletion, microscopy) PMID:23697806
- SPOM_SPBC337.11: SPBC337.11delta (deletion, microscopy) PMID:23697806
- ate1 (arginine-tRNA--protein transferase): ate1delta (deletion, microscopy) PMID:23697806
- lys7: lys7delta (deletion, microscopy) PMID:23697806
- spo7: spo7delta (deletion, microscopy) PMID:23697806
- SPOM_SPAC343.20: SPAC343.20delta (deletion, microscopy) PMID:23697806
- slm1: slm1delta (deletion, microscopy) PMID:23697806
- csk1: csk1delta (deletion, microscopy) PMID:23697806; csk1delta (deletion, microscopy) PMID:10226032
- SPOM_SPBC3E7.07C: SPBC3E7.07cdelta (deletion, microscopy) PMID:23697806
- rnh1: rnh1delta (deletion, microscopy) PMID:23697806
- pdc102: pdc102delta (deletion, microscopy) PMID:23697806
- SPOM_SPCC794.15: SPCC794.15delta (deletion, microscopy) PMID:23697806
- mug8: mug8delta (deletion, microscopy) PMID:23697806
- pcr1: pcr1delta (deletion, microscopy) PMID:23697806; pcr1delta (deletion, microscopy) PMID:15797925
- SPOM_SPAC1399.02: SPAC1399.02delta (deletion, microscopy) PMID:23697806
- SPOM_SPBC30D10.14: SPBC30D10.14delta (deletion, microscopy) PMID:23697806
- wtf13: wtf13delta (deletion, microscopy) PMID:23697806
- erv2: erv2delta (deletion, microscopy) PMID:23697806
- cbh2: cbh2delta (deletion, microscopy) PMID:23697806
- mug65: spo73delta (deletion, microscopy) PMID:23697806
- ctr5: ctr5delta (deletion, microscopy) PMID:23697806
- spo3: spo3delta (deletion, microscopy) PMID:23697806; spo3delta (deletion, microscopy) PMID:11739793
- SPOM_SPAC17A2.11: SPAC17A2.11delta (deletion, microscopy) PMID:23697806
- ach1 (acetyl-CoA hydrolase): ach1delta (deletion, microscopy) PMID:23697806
- myo2: myo2deltaIQ1 (partial_amino_acid_deletion, Not assayed or wild type, microscopy) PMID:11942609; myo2deltaIQ2 (partial_amino_acid_deletion, Not assayed or wild type, microscopy) PMID:11942609; myo2deltaIQ1deltaIQ2 (partial_amino_acid_deletion, Not assayed or wild type, microscopy) PMID:11942609
- mug117: mug117delta (deletion, microscopy) PMID:23697806
- eta2 (RNA polymerase I termination factor, Myb family Eta2): eta2delta (deletion, microscopy) PMID:23697806
- pus9 (tRNA pseudouridylate synthase): pus9delta (deletion, microscopy) PMID:23697806
- mug96: mug96delta (deletion, microscopy) PMID:23697806
- SPOM_SPBC1E8.02: SPBC1E8.02delta (deletion, microscopy) PMID:23697806
- pet802 (S-adenosylmethionine transporter): pet802delta (deletion, microscopy) PMID:23697806
- sqs1: sqs1delta (deletion, microscopy) PMID:23697806
- swi1: swi1delta (deletion, microscopy) PMID:23697806
- lsb6: lsb6delta (deletion, microscopy) PMID:23697806
- SPOM_SPAC683.02C: SPAC683.02cdelta (deletion, microscopy) PMID:23697806
- SPOM_SPCC1322.09: SPCC1322.09delta (deletion, microscopy) PMID:23697806
- meu18: meu18delta (deletion, microscopy) PMID:23697806
- vps10: vps10delta (deletion, microscopy) PMID:23697806
- ath1: ath1delta (deletion, microscopy) PMID:23697806
- fzr3: fzr3delta (deletion, microscopy) PMID:23697806
- ght7: ght7delta (deletion, microscopy) PMID:23697806
- apt1: apt1delta (deletion, microscopy) PMID:23697806
- hhp2: hhp2delta (deletion, microscopy) PMID:23697806; hhp2delta (deletion, microscopy) PMID:15797925
- bfr1: bfr1delta (deletion, microscopy) PMID:23697806
- sec72 (Sec7 domain-containing protein sec72): sec72delta (deletion, microscopy) PMID:23697806
- pet1 (phosphoenolpyruvate transmembrane transporter Pet1): pet1delta (deletion, microscopy) PMID:23697806
- hri2: hri2delta (deletion, microscopy) PMID:23697806
- mrm2: mrm2delta (deletion, microscopy) PMID:23697806
- srw1: srw1delta (deletion, microscopy) PMID:23697806
- hsp3104: hsp3104delta (deletion, microscopy) PMID:23697806
- SPOM_SPCC191.05C: SPCC191.05cdelta (deletion, microscopy) PMID:23697806
- SPOM_SPAC2C4.08: SPAC2C4.08delta (deletion, microscopy) PMID:23697806
- rec6: rec6delta (deletion, microscopy) PMID:23697806
- vac14: vac14delta (deletion, microscopy) PMID:23697806
- SPOM_SPCC24B10.20: SPCC24B10.20delta (deletion, microscopy) PMID:23697806
- tco89 (TORC1 subunit Tco89): tco89delta (deletion, microscopy) PMID:23697806
- lys4: lys4delta (deletion, microscopy) PMID:23697806
- rex2: rex2delta (deletion, microscopy) PMID:23697806
- SPOM_SPAC750.03C: SPAC750.03cdelta (deletion, microscopy) PMID:23697806
- rps1501: rps1501delta (deletion, microscopy) PMID:23697806
- dap1: dap1delta (deletion, microscopy) PMID:23697806
- rps902: rps902delta (deletion, microscopy) PMID:23697806
- SPOM_SPBC19C2.10: SPBC19C2.10delta (deletion, microscopy) PMID:23697806
- psk1: psk1delta (deletion, microscopy) PMID:23697806
- SPOM_SPAC9.07C: SPAC9.07cdelta (deletion, microscopy) PMID:23697806
- gmf1: gmf1delta (deletion, microscopy) PMID:23697806
- SPOM_SPAC1B3.06C: SPAC1B3.06cdelta (deletion, microscopy) PMID:23697806
- pgc1 (glycerophosphoryl diester phosphodiesterase): pgc1delta (deletion, microscopy) PMID:23697806
- SPOM_SPCC18B5.05C: SPCC18B5.05cdelta (deletion, microscopy) PMID:23697806
- wwm1: wwm1delta (deletion, microscopy) PMID:23697806
- gcv1: gcv1delta (deletion, microscopy) PMID:23697806
- not3: not3delta (deletion, microscopy) PMID:23697806
- SPOM_SPBC19G7.18C: mrx17delta (deletion, microscopy) PMID:23697806
- alg9: alg9delta (deletion, microscopy) PMID:23697806
- iec3 (Ino80 complex subunit Iec3): iec3delta (deletion, microscopy) PMID:23697806
- rpl22: rpl22delta (deletion, microscopy) PMID:23697806
- rcd1: rcd1delta (deletion, microscopy) PMID:23697806
- puf4: puf4delta (deletion, microscopy) PMID:23697806
- erd101: erd101delta (deletion, microscopy) PMID:23697806
- ppk1: ppk1delta (deletion, microscopy) PMID:23697806
- SPOM_SPAC9.08C: SPAC9.08cdelta (deletion, microscopy) PMID:23697806
- dph5: dph5delta (deletion, microscopy) PMID:23697806
- etr1: etr1delta (deletion, microscopy) PMID:23697806
- ase1: ase1delta (deletion, microscopy) PMID:23697806
- dps1: dps1delta (deletion, microscopy) PMID:23697806
- sey1: sey1delta (deletion, microscopy) PMID:23697806
- hst2: hst2delta (deletion, microscopy) PMID:23697806
- rad3: rad3delta (deletion, microscopy) PMID:23697806
- cwf16: cwf16delta (deletion, microscopy) PMID:23697806
- SPOM_SPBC405.03C: SPBC405.03cdelta (deletion, microscopy) PMID:23697806
- adn3: adn3delta (deletion, microscopy) PMID:23697806
- hry1: hry1delta (deletion, microscopy) PMID:23697806
- rhp14: rhp14delta (deletion, microscopy) PMID:23697806
- imt1 (inositol phosphorylceramide mannosyltransferase activity Imt1): imt1delta (deletion, microscopy) PMID:23697806
- idp1: idp1delta (deletion, microscopy) PMID:23697806
- les1: les1delta (deletion, microscopy) PMID:23697806
- ear1: ear1delta (deletion, microscopy) PMID:23697806
- slx9: slx9delta (deletion, microscopy) PMID:23697806
- exg1: exg1+ (wild_type, Overexpression, microscopy) PMID:20852022; exg1delta (deletion, microscopy) PMID:23697806
- rps401: rps401delta (deletion, microscopy) PMID:23697806
- btn1: btn1delta (deletion, microscopy) PMID:23697806
- puf3: puf3delta (deletion, microscopy) PMID:23697806
- cyb502: cyb502delta (deletion, microscopy) PMID:23697806
- nat1: nat1delta (deletion, microscopy) PMID:23697806
- atp11: atp11delta (deletion, microscopy) PMID:23697806
- efm6: efm6delta (deletion, microscopy) PMID:23697806
- SPOM_SPAPJ691.02: moh1delta (deletion, microscopy) PMID:23697806
- fah2: fah2delta (deletion, microscopy) PMID:23697806
- SPOM_SPCC306.07C: SPCC306.07cdelta (deletion, microscopy) PMID:23697806
- rec25: rec25delta (deletion, microscopy) PMID:23697806
- uch1: uch1delta (deletion, microscopy) PMID:23697806
- wis2 (cyclophilin family peptidyl-prolyl cis-trans isomerase Wis2): wis2delta (deletion, microscopy) PMID:23697806
- meu13: meu13delta (deletion, microscopy) PMID:23697806
- dni2: dni2delta (deletion, microscopy) PMID:23697806
- amk2: amk2delta (deletion, microscopy) PMID:23697806
- pil1 (lipid binding protein Pil1): pil1delta (deletion, microscopy) PMID:23697806
- mtg1: mtg1delta (deletion, microscopy) PMID:23697806
- pmc3: pmc3delta (deletion, microscopy) PMID:23697806
- ptl1: ptl1delta (deletion, microscopy) PMID:23697806
- pus4: pus4delta (deletion, microscopy) PMID:23697806
- urg1: urg1delta (deletion, microscopy) PMID:23697806
- trp1322: trp1322delta (deletion, microscopy) PMID:23697806; trp1322delta (deletion, microscopy) PMID:31116668
- dbp7: dbp7delta (deletion, microscopy) PMID:23697806
- mbx2: mbx2delta (deletion, microscopy) PMID:23697806
- ins1: ins1delta (deletion, microscopy) PMID:23697806
- SPOM_SPBC530.15C: shp2delta (deletion, microscopy) PMID:23697806
- fub1: fub1delta (deletion, microscopy) PMID:23697806
- csn2: csn2delta (deletion, microscopy) PMID:23697806
- rlp1 (RecA family ATPase Rlp1): rlp1delta (deletion, microscopy) PMID:23697806
- pmt3: pmt3-His6SUMO-L109K (amino_acid_mutation, Not assayed or wild type, microscopy) PMID:26537787
- tpp2: tpp2delta (deletion, microscopy) PMID:23697806
- wis1: wis1-AAA (amino_acid_mutation, Not assayed or wild type, microscopy) PMID:9718372; wis1-AA (amino_acid_mutation, Not assayed or wild type, microscopy) PMID:9718372
- csc3: csc3delta (deletion, microscopy) PMID:23697806
- phb1: phb1delta (deletion, microscopy) PMID:23697806
- whi2: whi2delta (deletion, microscopy) PMID:23697806
- dhx29: dhx29delta (deletion, microscopy) PMID:23697806
- rpl26: rpl26delta (deletion, microscopy) PMID:23697806
- pyp3: pyp3delta (deletion, microscopy) PMID:23697806
- hhf3: hhf3delta (deletion, microscopy) PMID:23697806
- oma1: oma1delta (deletion, microscopy) PMID:23697806
- SPOM_SPAC57A7.07C: mht1delta (deletion, microscopy) PMID:23697806
- exo1: exo1delta (deletion, microscopy) PMID:23697806
- dss4: dss4delta (deletion, microscopy) PMID:23697806
- dsk1: dsk1::ura4 (disruption, Null, microscopy) PMID:8485317; dsk1delta (deletion, microscopy) PMID:23697806
- SPOM_SPBC17A3.08: SPBC17A3.08delta (deletion, microscopy) PMID:23697806
- pib2: pib2delta (deletion, microscopy) PMID:23697806
- pex8: pex8delta (deletion, microscopy) PMID:23697806
- arb1: arb1delta (deletion, microscopy) PMID:23697806
- gdt1: gdt1delta (deletion, microscopy) PMID:23697806
- pex1: pex1delta (deletion, microscopy) PMID:23697806
- cyr1: cyr1+ (wild_type, Overexpression, microscopy) PMID:1863602
- hem2: hem2delta (deletion, microscopy) PMID:23697806
- ifh1: crf1delta (deletion, microscopy) PMID:23697806
- sck2: sck2delta (deletion, microscopy) PMID:23697806
- mug137: mug137delta (deletion, microscopy) PMID:23697806
- kpa1: kpa1delta (deletion, microscopy) PMID:23697806
- SPOM_SPBC19C7.04C: gsr1delta (deletion, microscopy) PMID:23697806
- SPOM_SPAC1F12.04C: SPAC1F12.04cdelta (deletion, microscopy) PMID:23697806
- dre2: dre2delta (deletion, microscopy) PMID:23697806
- SPOM_SPAC664.13: SPAC664.13delta (deletion, microscopy) PMID:23697806
- seh1: seh1delta (deletion, microscopy) PMID:23697806
- upf2 (nonsense-mediated decay protein Upf2): upf2delta (deletion, microscopy) PMID:23697806
- cnb1: cnb1delta (deletion, microscopy) PMID:23697806
- rrp2: rrp2delta (deletion, microscopy) PMID:23697806
- SPOM_SPAC4A8.06C: SPAC4A8.06cdelta (deletion, microscopy) PMID:23697806
- irc3: irc3delta (deletion, microscopy) PMID:23697806
- pmp1: pmp1delta (deletion, microscopy) PMID:23697806
- glc8: glc8delta (deletion, microscopy) PMID:23697806
- SPOM_SPCC297.05: SPCC297.05delta (deletion, microscopy) PMID:23697806
- rad16: rad16delta (deletion, microscopy) PMID:23697806
- erf2: erf2delta (deletion, microscopy) PMID:23697806
- ppk13: ppk13delta (deletion, microscopy) PMID:23697806
- rga6: rga6delta (deletion, microscopy) PMID:23697806; rga6delta (deletion, microscopy) PMID:30279276; rga6delta (deletion, microscopy) PMID:11737264
- SPOM_SPAC922.03 (1-aminocyclopropane-1-carboxylate deaminase): SPAC922.03delta (deletion, microscopy) PMID:23697806
- fet4: fet4delta (deletion, microscopy) PMID:23697806
- fab1: fab1delta (deletion, microscopy) PMID:23697806
- abc1: abc1delta (deletion, microscopy) PMID:23697806
- rbd1: rbd1delta (deletion, microscopy) PMID:23697806
- SPOM_SPAC11E3.12: SPAC11E3.12delta (deletion, microscopy) PMID:23697806
- ctu1 (cytosolic thiouridylase subunit Ctu1): ctu1delta (deletion, microscopy) PMID:23697806
- apc14: apc14delta (deletion, microscopy) PMID:23697806; apc14delta (deletion, microscopy) PMID:12477395
- the4: the4delta (deletion, microscopy) PMID:23697806
- rps1602: rps1602delta (deletion, microscopy) PMID:23697806
- SPOM_SPCC645.12C: SPCC645.12cdelta (deletion, microscopy) PMID:23697806
- SPOM_SPBC11C11.06C: mom14delta (deletion, microscopy) PMID:23697806
- gal7: gal7delta (deletion, microscopy) PMID:23697806
- sdj1: sdj1delta (deletion, microscopy) PMID:23697806
- SPOM_SPAC3G6.05: mpv17delta (deletion, microscopy) PMID:23697806
- cqd2: cqd2delta (deletion, microscopy) PMID:23697806
- oac1: oac1delta (deletion, microscopy) PMID:23697806
- dcw1: dcw1delta (deletion, microscopy) PMID:23697806
- atg24: atg24delta (deletion, microscopy) PMID:23697806
- grh1: grh1delta (deletion, microscopy) PMID:23697806
- SPOM_SPCC622.01C: SPCC622.01cdelta (deletion, microscopy) PMID:23697806
- toe4: toe4delta (deletion, microscopy) PMID:23697806
- SPOM_SPBPJ4664.05: aig1delta (deletion, microscopy) PMID:23697806
- mri1: mri1delta (deletion, microscopy) PMID:23697806
- rps2601: rps2601delta (deletion, microscopy) PMID:23697806
- alg14 (UDP-GlcNAc transferase associated protein Alg14): alg14delta (deletion, microscopy) PMID:23697806
- irs4: irs4delta (deletion, microscopy) PMID:23697806
- SPOM_SPAPB1A10.07C: SPAPB1A10.07cdelta (deletion, microscopy) PMID:23697806
- SPOM_SPBC1773.13: SPBC1773.13delta (deletion, microscopy) PMID:23697806
- qng1: qng1delta (deletion, microscopy) PMID:23697806
- psy2: psy2delta (deletion, microscopy) PMID:23697806
- mug146: mug146delta (deletion, microscopy) PMID:23697806
- rga8: rga8delta (deletion, microscopy) PMID:14506270
- cox16: cox16delta (deletion, microscopy) PMID:23697806
- toe3: toe3delta (deletion, microscopy) PMID:23697806
- rrp16: rrp16delta (deletion, microscopy) PMID:23697806
- ura2: ura2delta (deletion, microscopy) PMID:23697806
- mit1: mit1delta (deletion, microscopy) PMID:23697806
- SPOM_SPAC926.06C: SPAC926.06cdelta (deletion, microscopy) PMID:23697806
- SPOM_SPAC6G10.10C: SPAC6G10.10cdelta (deletion, microscopy) PMID:23697806
- cyc2: cyc2delta (deletion, microscopy) PMID:23697806
- SPOM_SPBC27B12.07 (uncharacterized protein): SPBC27B12.07delta (deletion, microscopy) PMID:23697806
- map3: map3delta (deletion, microscopy) PMID:23697806
- dph2: dph2delta (deletion, microscopy) PMID:23697806
- rfp2: rfp2delta (deletion, microscopy) PMID:23697806
- ctr6: ctr6delta (deletion, microscopy) PMID:23697806
- yme1: yme1delta (deletion, microscopy) PMID:23697806
- cwf19: cwf19delta (deletion, microscopy) PMID:23697806
- SPOM_SPBC13E7.07: SPBC13E7.07delta (deletion, microscopy) PMID:23697806
- nto1: nto1delta (deletion, microscopy) PMID:23697806
- hsp104: hsp104delta (deletion, microscopy) PMID:23697806
- SPOM_SPAC458.02C: SPAC458.02cdelta (deletion, microscopy) PMID:23697806
- gcn5: gcn5delta (deletion, microscopy) PMID:23697806; gcn5delta (deletion, microscopy) PMID:25015293
- wtf14: wtf14delta (deletion, microscopy) PMID:23697806
- ppm2: ppm2delta (deletion, microscopy) PMID:23697806
- hua1: hua1delta (deletion, microscopy) PMID:23697806
- uap1: uap1delta (deletion, microscopy) PMID:23697806
- SPOM_SPCC1919.07: SPCC1919.07delta (deletion, microscopy) PMID:23697806
- rps403 (40S ribosomal protein eS4): rps403delta (deletion, microscopy) PMID:23697806
- mug103: mug103delta (deletion, microscopy) PMID:23697806
- ckk2: ckk2delta (deletion, microscopy) PMID:23697806
- SPOM_SPBC651.07: SPBC651.07delta (deletion, microscopy) PMID:23697806
- cnt5: cnt5delta (deletion, microscopy) PMID:23697806
- hgh1: hgh1delta (deletion, microscopy) PMID:23697806
- SPOM_SPAC1565.03 (uncharacterized protein): SPAC1565.03delta (deletion, microscopy) PMID:23697806
- SPOM_SPCC191.01: SPCC191.01delta (deletion, microscopy) PMID:23697806
- rpl3402: rpl3402delta (deletion, microscopy) PMID:23697806
- SPOM_SPAC6F6.11C: SPAC6F6.11cdelta (deletion, microscopy) PMID:23697806
- tsr401: tsr401delta (deletion, microscopy) PMID:23697806
- dis2: dis2delta (deletion, microscopy) PMID:23697806
- idh1: idh1delta (deletion, microscopy) PMID:23697806
- dip5: dip5delta (deletion, microscopy) PMID:23697806
- spd2: spd2delta (deletion, microscopy) PMID:24652833
- psr1 (NLI-interacting factor-like phosphatase Psr1): psr1delta (deletion, microscopy) PMID:23697806
- set5: set5delta (deletion, microscopy) PMID:23697806
- cta5 (Ca(2+)/Mn(2+)-transporting P-type ATPase P5 type Cta5): cta5delta (deletion, microscopy) PMID:23697806
- SPOM_SPBC8D2.11: SPBC8D2.11delta (deletion, microscopy) PMID:23697806
- meu1: meu1delta (deletion, microscopy) PMID:23697806
- pex14: pex14delta (deletion, microscopy) PMID:23697806
- pas1: pas1delta (deletion, microscopy) PMID:23697806
- rep1: rep1delta (deletion, microscopy) PMID:23697806; rep1delta (deletion, cell growth assay) PMID:8168486
- dsc1: dsc1delta (deletion, microscopy) PMID:23697806
- SPOM_SPAC212.04C: SPAC212.04cdelta (deletion, microscopy) PMID:23697806
- cmt1: cmt1delta (deletion, microscopy) PMID:23697806
- pun1: pun1delta (deletion, microscopy) PMID:23697806
- SPOM_SPAC57A10.08C: SPAC57A10.08cdelta (deletion, microscopy) PMID:23697806
- aim19: aim19delta (deletion, microscopy) PMID:23697806
- SPOM_SPCC965.10: SPCC965.10delta (deletion, microscopy) PMID:23697806
- fap2: fap2delta (deletion, microscopy) PMID:23697806
- SPOM_SPAC11D3.10: SPAC11D3.10delta (deletion, microscopy) PMID:23697806
- SPOM_SPBP4H10.16C: SPBP4H10.16cdelta (deletion, microscopy) PMID:23697806
- SPOM_SPAC1039.03: SPAC1039.03delta (deletion, microscopy) PMID:23697806
- SPOM_SPBPB2B2.19C: SPBPB2B2.19cdelta (deletion, microscopy) PMID:23697806
- SPOM_SPCC1393.12 (uncharacterized protein): SPCC1393.12delta (deletion, microscopy) PMID:23697806
- mug68: mug68delta (deletion, microscopy) PMID:23697806
- pyp2 (protein tyrosine phosphatase Pyp2): pyp2delta (deletion, microscopy) PMID:23697806; pyp2delta (deletion, microscopy) PMID:1464319
- ski7: ski7delta (deletion, microscopy) PMID:23697806
- crp79 (poly(A)-binding protein Crp79): crp79delta (deletion, microscopy) PMID:23697806
- mug9: gsr2delta (deletion, microscopy) PMID:23697806
- bgl2: bgl2delta (deletion, microscopy) PMID:23697806
- SPOM_SPCC13B11.02C: SPCC13B11.02cdelta (deletion, microscopy) PMID:23697806
- met6: met6delta (deletion, microscopy) PMID:23697806
- erd2: erd2delta (deletion, microscopy) PMID:23697806
- glm2: glm2delta (deletion, microscopy) PMID:23697806
- adg3: adg3delta (deletion, microscopy) PMID:23697806
- cox1101: cox1101delta (deletion, microscopy) PMID:23697806
- pdp3: pdp3delta (deletion, microscopy) PMID:23697806
- SPOM_SPAC6F6.04C: SPAC6F6.04cdelta (deletion, microscopy) PMID:23697806
- sfc4: sfc4delta (deletion, microscopy) PMID:23697806
- ado1: ado1delta (deletion, microscopy) PMID:23697806
- ubp14: ubp14delta (deletion, microscopy) PMID:23697806
- def1: def1delta (deletion, microscopy) PMID:23697806
- atg15: atg15delta (deletion, microscopy) PMID:23697806
- SPOM_SPAPB8E5.08: SPAPB8E5.08delta (deletion, microscopy) PMID:23697806
- SPOM_SPBC1604.16C: SPBC1604.16cdelta (deletion, microscopy) PMID:23697806
- syp1: syp1delta (deletion, microscopy) PMID:23697806
- yih1: yih1delta (deletion, microscopy) PMID:23697806
- SPOM_SPBC115.03: SPBC115.03delta (deletion, microscopy) PMID:23697806
- prp17: prp17delta (deletion, microscopy) PMID:23697806
- syo2: syo2delta (deletion, microscopy) PMID:23697806
- scw1: scw1delta (deletion, microscopy) PMID:23697806
- SPOM_SPBC1778.07: SPBC1778.07delta (deletion, microscopy) PMID:23697806
- pof13 (F-box protein Pof13): pof13delta (deletion, microscopy) PMID:23697806
- oxa101: oxa101delta (deletion, microscopy) PMID:23697806
- mug30: mug30delta (deletion, microscopy) PMID:23697806
- rns1: rns1delta (deletion, microscopy) PMID:23697806
- mei3 (meiosis inducing protein Mei3;protein Mei3): mei3delta (deletion, microscopy) PMID:23697806
- rtf2: rtf2delta (deletion, microscopy) PMID:23697806
- gpt1: gpt1delta (deletion, microscopy) PMID:23697806
- hrd3: hrd3delta (deletion, microscopy) PMID:23697806
- SPOM_SPAC11H11.03C: SPAC11H11.03cdelta (deletion, microscopy) PMID:23697806
- SPOM_SPBPB10D8.01: SPBPB10D8.01delta (deletion, microscopy) PMID:23697806
- SPOM_SPAC16E8.05C: SPAC16E8.05cdelta (deletion, microscopy) PMID:23697806
- SPOM_SPAC13G6.13: SPAC13G6.13delta (deletion, microscopy) PMID:23697806
- hut1: hut1delta (deletion, microscopy) PMID:23697806
- atp15: atp15delta (deletion, microscopy) PMID:23697806
- plh1: plh1delta (deletion, microscopy) PMID:23697806; plh1delta (deletion, microscopy) PMID:12963726
- nmd5: nmd5delta (deletion, microscopy) PMID:23697806
- ght2: ght2delta (deletion, microscopy) PMID:23697806
- SPOM_SPAC24B11.07C: SPAC24B11.07cdelta (deletion, microscopy) PMID:23697806
- SPOM_SPAC22A12.17C: SPAC22A12.17cdelta (deletion, microscopy) PMID:23697806
- SPOM_SPBC685.03: SPBC685.03delta (deletion, microscopy) PMID:23697806
- num1: num1delta (deletion, microscopy) PMID:23697806
- atp1: atp1delta (deletion, microscopy) PMID:23697806
- hrr1: hrr1delta (deletion, microscopy) PMID:23697806
- mde1: mde1delta (deletion, microscopy) PMID:23697806
- rod1: rod1delta (deletion, microscopy) PMID:23697806
- reg1: reg1delta (deletion, microscopy) PMID:23697806
- mug20: mug20delta (deletion, microscopy) PMID:23697806
- adl1: adl1delta (deletion, microscopy) PMID:23697806
- SPOM_SPBC1773.12: SPBC1773.12delta (deletion, microscopy) PMID:23697806
- mam2: mam2delta (deletion, microscopy) PMID:23697806
- nrg1: nrg1delta (deletion, microscopy) PMID:23697806
- SPOM_SPCC1840.07C (phosphoprotein phosphatase): SPCC1840.07cdelta (deletion, microscopy) PMID:23697806
- SPOM_SPCC757.05C: dug2delta (deletion, microscopy) PMID:23697806
- fit1: fit1delta (deletion, microscopy) PMID:23697806
- SPOM_SPAC12B10.01C: hul6delta (deletion, microscopy) PMID:23697806
- etf1: etf1delta (deletion, microscopy) PMID:23697806
- rps1201 (40S ribosomal protein eS12): rps1201delta (deletion, microscopy) PMID:23697806
- SPOM_SPBC8E4.04: SPBC8E4.04delta (deletion, microscopy) PMID:23697806
- wdr83: wdr83delta (deletion, microscopy) PMID:23697806

Phenotype: viable vegetative cell with normal cell morphology
A cell phenotype observed in the vegetative growth phase of the life cycle in which a cell has normal volume, dimensions and shape, and is viable.
Identifier: FYPO:0002177
Synonyms: viable vegetative cell with normal cell shape and size; viable vegetative cell with normal morphology
Parent terms: is a normal vegetative cell morphology; is a viable vegetative cell
